Organism: Homo sapiens
Source: BloodGen3 blood transcription modules
Method: co-expression across 16 blood transcriptome conditions

Genes (17):
- APBB3 (amyloid beta precursor protein binding family B member 3)
- BTK (Bruton tyrosine kinase)
- DTX2 (deltex E3 ubiquitin ligase 2)
- INPPL1 (inositol polyphosphate phosphatase like 1)
- ITGA5 (integrin subunit alpha 5)
- PARP8 (poly(ADP-ribose) polymerase family member 8)
- PDXK (pyridoxal kinase)
- PIAS1 (protein inhibitor of activated STAT 1)
- RAD21 (RAD21 cohesin complex component)
- RBM33 (RNA binding motif protein 33)
- RESF1 (retroelement silencing factor 1)
- RIPOR1 (RHO family interacting cell polarization regulator 1)
- RNF44 (ring finger protein 44)
- RSRP1 (arginine and serine rich protein 1)
- SKIC2 (SKI2 subunit of superkiller complex)
- SLC8B1 (solute carrier family 8 member B1)
- TNFRSF10B (TNF receptor superfamily member 10b)

Module: M14.56
Module aggregate: A32
